# isoprenoid metabolic process

Organism: Homo sapiens
Source: Harmonizome dataset GO Biological Process Annotations 2015
Set type: biological process

The chemical reactions and pathways involving isoprenoid compounds, isoprene (2-methylbuta-1,3-diene) or compounds containing or derived from linked isoprene (3-methyl-2-butenylene) residues. (Gene Ontology, GO_0006720)

Genes (111):
ABCA4, ADH4, ADH5, ADH7, AGRN, AKR1B10, AKR1C1, AKR1C3, AKR1C4, ALDH1A1, ALDH1A2, ALDH1A3, ALDH3A2, ALDH8A1, APOA1, APOA2, APOB, APOC2, APOC3, APOE, AWAT2, BCO1, BCO2, CLPS, COQ2,
CRABP2, CRH, CRPPA, CYP1A1, CYP1A2, CYP1B1, CYP26A1, CYP26B1, CYP26C1, CYP2C19, CYP2C9, CYP2D6, CYP2E1, CYP3A4, DGAT1, DGAT2, DHRS3, DHRS9, DPAGT1, DPM1, DPM2, EGFR, FDFT1, FDPS, GGPS1,
GPC1, GPC2, GPC3, GPC4, GPC5, GPC6, HMGCR, HMGCS1, HMGCS2, HSPG2, HTRA2, IDI1, IDI2, LDLR, LPL, LRAT, LRP1, LRP2, LRP8, MVD, MVK, NAPEPLD, OPN1SW, PDE3A, PDSS1,
PDSS2, PECR, PHYH, PLB1, PNLIP, PPARD, RARRES2, RBP1, RBP2, RBP3, RBP4, RDH10, RDH11, RDH12, RDH5, RDH8, RETSAT, RHO, RLBP1, RPE65, SCPEP1, SDC1, SDC2, SDC3, SDC4,
SDR16C5, SRD5A3, STAR, STRA6, TH, TTR, UGT1A1, UGT1A3, UGT1A7, UGT1A8, UGT1A9

Link: http://amigo.geneontology.org/amigo/term/GO:0006720
